Gene set: Ca2+ pathway
Species: Homo sapiens
Database: Harmonizome dataset Reactome Pathways 2024
Link: https://reactome.org/PathwayBrowser/#/R-HSA-4086398
Set type: pathway
Association: protein-pathway associations from curated pathways
Measurement: association by literature curation

Genes (62):
AGO1, AGO2, AGO3, AGO4, AXIN2, CALM1, CAMK2A, CTNNB1, FZD2, FZD3, FZD4, FZD5, FZD6, GNAO1, GNAT2, GNB1, GNB2, GNB3, GNB4, GNB5, GNG10, GNG11, GNG12, GNG13, GNG2,
GNG3, GNG4, GNG5, GNG7, GNG8, GNGT1, GNGT2, ITPR1, ITPR2, ITPR3, KRAS, LEF1, MAP3K7, MOV10, MYC, NFATC1, NLK, PDE6A, PDE6B, PDE6G, PLCB1, PLCB2, PLCB3, PPP3CA, PPP3CB,
PPP3R1, PRKCA, PRKG1, PRKG2, TCF7, TCF7L1, TCF7L2, TNRC6A, TNRC6B, TNRC6C, WNT11, WNT5A
